# carnitine metabolic process

Organism: Homo sapiens
Source: Harmonizome dataset GO Biological Process Annotations 2015
Set type: biological process

The chemical reactions and pathways involving carnitine (hydroxy-trimethyl aminobutyric acid), a compound that participates in the transfer of acyl groups across the inner mitochondrial membrane. (Gene Ontology, GO_0009437)

Genes (12):
- CPT1C (carnitine palmitoyltransferase 1C)
- BBOX1 (gamma-butyrobetaine hydroxylase 1)
- ALDH9A1 (aldehyde dehydrogenase 9 family member A1)
- SLC22A4 (solute carrier family 22 member 4)
- ACADM (acyl-CoA dehydrogenase medium chain)
- TMLHE (trimethyllysine hydroxylase, epsilon)
- CROT (carnitine O-octanoyltransferase)
- CPT1A (carnitine palmitoyltransferase 1A)
- CRAT (carnitine O-acetyltransferase)
- ACADL (acyl-CoA dehydrogenase long chain)
- POR (cytochrome p450 oxidoreductase)
- SHMT1 (serine hydroxymethyltransferase 1)

Link: http://amigo.geneontology.org/amigo/term/GO:0009437
